Organism: Rattus norvegicus
Source: TFLink, small- and large-scale evidence

Targets (152):
Serpinb8, Smim5, Sparc, Dux4, Krr1, Ggnbp2, Hspa9, Ssh1, Rpl27, Mug5, Klf6, Mrps9, Dcp1a, Znf750, Arhgef1, Colgalt2, Sorbs3, Mgp, Adam11, Ska2, Yju2, Wwp2, Diaph1, Uba5, Mug1,
C4h2orf42, Clasp1, Sec16a, Agpat2, Aaas, Panx3, Rttn, Cltc, Pcyox1, Rpl26-ps13, Ccnc, Txndc9, Tsn, Per2, Klhl5, Plec, Helq, Tfam, Cp, Lama4, H3c15, Zfp652, Epb41l4a, Baalc, Shisa4,
Abr, Rbbp5, Rnf44, Acy1, Gstcd, Tmem268, Col9a3, Mrpl58, Prelp, Slc1a2, Il17b, Lrrc75b, Sf3b2, Dpy19l4, Tnfrsf11b, Tmem69, Cblc, Mtf2, Cimip2c, Yipf1, Opa1, Gtf3c3, Rcan1, Mettl21c, Mrps18c,
Thrb, Rbm5, Rpl3, Cmtm5, Cfap126, Zmpste24, Kat6a, Zfp39, Sp7, Phldb1, Slc35d1, Peg12, Pip5k1c, Evl, Uqcc6, Rhobtb3, Ppdpf, Fam180a, C10h17orf75, Sh3tc2, Hdac1, Peli2, Col9a1, Mtrf1, Kdm3a,
Hapln1, Ccni, Tmem121b, Cep135, Rep15, Gnb1, Lancl2, Utp3, Frmd4b, Zfp24, Bpifa2, Krt79, Btbd3, Ints10, Cimap1d, Yipf6, Olfm3, Cd96, Cpsf1, Tiam2, Anapc5, Clk1, Tmem62, Mtmr7, Jrk,
Fxyd3, Grk5, Rabgap1l, Slc33a1, Etv6, Mreg, Hspa13, Rad52, Sphk1, Prr11, Mia, Arhgef40, Ttc4, Tmem212, Ddr1, Slc6a12, Cenpu, Hps4, Fdxr, Ndrg2, Acad11, Lsg1, Ddit4l, Carm1, Myt1,
Yars2, Tmem222

Transcription factor: Sox9 (SRY-box transcription factor 9)
